thermal bias in tracking variant
Caenorhabditis elegans, WormBase phenotype annotations

Animals exhibit variations in the duration of the trajectory of the forward track in a thermal gradient compared to control.

Identifier: WBPhenotype:0001731
Parent terms: is a isothermal tracking behavior variant

Genes whose perturbation gives this phenotype (1):
- skn-1 (BZIP domain-containing protein;Protein skinhead-1): (allele) WBPaper00051176
